Organism: Homo sapiens
Source: Harmonizome dataset GeneSigDB Published Gene Signatures
Set type: PubMedID
Association: gene-PubMedID associations by PubMedID of publication reporting gene signature
Measurement: association by data aggregation

Genes (38):
TNXB, ECM1, COL13A1, DMD, FBN2, LAMC1, COL3A1, FBN1, EFEMP2, MGP, SNTB1, ADAMTS5, FBLN1, COL16A1, FBLN2, COL8A1, LAMB1, COL9A3, SGCE, COL5A1, DST, COL5A2, MMP11, COL6A3, COL4A2,
FBLN5, COL11A1, LAMB2, SSPN, ADAMTS13, SGCB, THBS4, LAMA4, EFEMP1, MATN3, ECM2, SGCD, ADAMTS9

Set: 20338664-Table2
Study: PMID:20338664
Link: http://genesigdb.org/genesigdb/signaturedetail.jsp?signatureId=20338664-Table2
